Organism: Aspergillus nidulans FGSC A4
Source: Gene Ontology annotations
Aspect: molecular function
Evidence codes: IEA electronic annotation

Genes annotated directly: enables, IEA (40):
ANIA_00567 ANIA_00623 ANIA_01429 ANIA_01642 ANIA_01868 ANIA_02175 ANIA_02704 ANIA_03206 ANIA_03229 ANIA_03400 ANIA_03531 ANIA_03679 ANIA_03954 ANIA_03960 ANIA_04006 ANIA_04212 ANIA_05037 ANIA_06445 ANIA_06450 ANIA_06918 ANIA_07056 ANIA_07068 ANIA_07230 ANIA_07267 ANIA_07408
ANIA_07832 ANIA_07890 ANIA_08317 ANIA_08329 ANIA_08397 ANIA_08547 ANIA_09002 ANIA_09011 ANIA_09348 ANIA_10931 asqE p2ox stcN stcU xptC

Further genes annotated to more specific terms (211):
AN5861, AN10233, ANIA_04243, ANIA_02835, stcS, ANIA_05318, lysB, ANIA_07708, ANIA_00836, ANIA_08587, ANIA_07575, ANIA_01822, ANIA_05986, ANIA_07055, ANIA_00036, ANIA_10667, ANIA_07339, ANIA_07663, ANIA_06792, ANIA_03524, ANIA_05850, ANIA_04373, ANIA_02526, ANIA_08552, ANIA_11081,
ANIA_00797, ANIA_09457, AN2882, ANIA_01783, ANIA_05585, ANIA_06499, ANIA_10933, ANIA_08113, ANIA_10471, ANIA_11045, ANIA_07926, ANIA_09288, ANIA_05234, ANIA_07128, ANIA_04336, ANIA_00521, ANIA_03161, ANIA_08819, alcA, ANIA_01593, ANIA_02860, ANIA_02813, leu2A, mpdA, ANIA_11238,
ANIA_02723, ANIA_10005, ANIA_03276, ANIA_05123, ANIA_10494, ANIA_10476, ANIA_03312, alcB, ANIA_09407, ANIA_02515, ANIA_05913, stcE, ANIA_08603, ANIA_06215, ANIA_05146, ANIA_04691, ANIA_01885, ANIA_07008, ANIA_00377, ANIA_06717, ANIA_05373, ANIA_00675, ANIA_07934, ANIA_02158, ANIA_04822,
ANIA_05031, ANIA_02469, swtcG, ANIA_07632, ANIA_00525, ANIA_05030, ANIA_01831, ANIA_01677, qutR, ANIA_10217, ANIA_11172, ANIA_03305, ANIA_03030, akr1, gldB, ANIA_03700, ANIA_02999, ANIA_04421, ANIA_04186, ANIA_05977, ANIA_03249, ANIA_08109, stcJ, ANIA_10815, ANIA_09179,
ANIA_00775, ANIA_10499, gcy1, ANIA_10668, hmg1, ANIA_06979, ANIA_09014, ANIA_02577, ANIA_00628, ANIA_10308, ugd2, ANIA_04114, ANIA_05017, ANIA_04003, ANIA_11030, ANIA_02590, ANIA_05557, ANIA_05534, ANIA_08036, ANIA_02801, pkfC, ANIA_08759, ANIA_10169, ANIA_01890, aromA,
ANIA_09041, ANIA_01396, ANIA_06813, ANIA_10335, ANIA_10514, ANIA_09357, ANIA_10122, ANIA_02402, ANIA_05379, tsc10, ANIA_00179, ANIA_05842, qutB, ANIA_04424, ANIA_03889, gsdA, ANIA_11085, ANIA_09158, ANIA_08583, ANIA_05331, ANIA_01886, ANIA_05790, ANIA_10875, xyrA, ANIA_02389,
ANIA_04792, ANIA_08866, ANIA_00765, ANIA_08110, ANIA_09514, ANIA_02192, ANIA_08324, ANIA_06168, ANIA_08733, xdhA, ANIA_10690, ANIA_07621, ANIA_04829, mfp, ANIA_05109, ANIA_08628, ANIA_07590, ANIA_08886, ANIA_04726, ANIA_00701, pkiB, ANIA_07238, ANIA_02177, ANIA_10586, alcC,
ANIA_03333, ANIA_01679, ANIA_07954, ANIA_02061, ANIA_08937, ANIA_00942, ANIA_01563, ANIA_00618, ANIA_10358, ANIA_09066, ANIA_03901, ANIA_02696, ANIA_08744, ANIA_02793, ANIA_05547, ANIA_06933, ANIA_07984, ANIA_02666, ANIA_03197, ANIA_05178, AN2815, ANIA_04227, ANIA_00593, ANIA_01003, ANIA_00774,
ANIA_08030, ANIA_08896, ANIA_08921, ANIA_07880, ANIA_05355, ANIA_11177, ANIA_09051, ANIA_00443, ANIA_03414, ANIA_08642, ANIA_00351

GO term: oxidoreductase activity, acting on CH-OH group of donors
Catalysis of an oxidation-reduction (redox) reaction in which a CH-OH group act as a hydrogen or electron donor and reduces a hydrogen or electron acceptor.
Identifier: GO:0016614
Parent terms: is a oxidoreductase activity
Child terms with annotated genes: lactate dehydrogenase activity (11); malate dehydrogenase activity (6); oxidoreductase activity, acting on the CH-OH group of donors, NAD or NADP as acceptor (201); oxidoreductase activity, acting on the CH-OH group of donors, cytochrome as acceptor (10); oxidoreductase activity, acting on the CH-OH group of donors, oxygen as acceptor (17); oxidoreductase activity, acting on the CH-OH group of donors, quinone or similar compound as acceptor (1); hexitol dehydrogenase activity (4); (2R)-oxo-acid reductase activity (6); versicolorin reductase activity (2); ketoreductase activity (2); hydroxyacid-oxoacid transhydrogenase activity (1); (R)-2-hydroxyglutarate dehydrogenase activity (3)
